Regulator: POLR2C (RNA polymerase II subunit C)
Species: Homo sapiens
Database: RegNetwork

Targets (22):
MYOG, POLR2B, POLR2A, POLR2K, POLR2J, POLR2G, POLR2C, POLR2D, EEF1A1, CCHCR1, POLR2L, ERG28, SMARCC2, POLR2H, ATF7IP, STC2, ATF4, TAF15, POLR2E, POLR2F, LRIF1, UBE2W
